Organism: Homo sapiens
Source: LncTarD

Positively regulated targets (1):
- STAT3 (signal transducer and activator of transcription 3): Osteosarcoma, phosphorylation, cell proliferation(+);apoptosis process(-); PMID 28469961

Regulator (lncRNA or gene): AK093407
